MIF4GD (Homo sapiens): relations recorded in curated interaction databases

MIF4GD interacts with APEX1 (BioGRID) [PMID 28986522]; AQP1 (IntAct/BioGRID) [PMID 32296183]; ARHGEF5 (BioGRID) [PMID 33961781]; ATPAF2 (IntAct/BioGRID) [PMID 32296183]; BMT2 (IntAct/BioGRID) [PMID 28514442]; CDK16 (IntAct) [PMID 22184064]; CFAP206 (IntAct/BioGRID) [PMID 32296183]; CHCHD2 (IntAct/BioGRID) [PMID 32296183]; CRYBA4 (IntAct/BioGRID) [PMID 25910212]; CTIF (IntAct/BioGRID) [PMID 26186194, 28514442, 29395067, 32296183, 33961781]; DDIAS (BioGRID) [PMID 28079882]; DDX19A (IntAct/BioGRID) [PMID 16189514, 25416956, 28514442, 31515488, 32296183, 33961781]; DDX19B (IntAct/BioGRID) [PMID 23804756, 25416956, 29395067, 31515488, 32296183, 33961781]; DHX16 (BioGRID) [PMID 22939629]; EIF3G (IntAct/BioGRID) [PMID 23804756, 32296183]; ENKD1 (IntAct/BioGRID) [PMID 32296183]; ERI1 (IntAct) [PMID 23804756]; EXOSC6 (BIND/BioGRID) [PMID 15231747]; EXPH5 (BioGRID) [PMID 33961781]; FAM110A (IntAct/BioGRID) [PMID 32296183]; HAUS5 (BioGRID) [PMID 33961781]; HDAC4 (IntAct/BioGRID) [PMID 21988832]; HGS (IntAct/BioGRID) [PMID 16189514, 25416956, 26871637, 31515488, 32296183]; HINFP (BioGRID) [PMID 17577209]; HOOK1 (BioGRID) [PMID 33961781].
MIF4GD interacts with HPS3 (BioGRID) [PMID 33961781]; ILF2 (BioGRID) [PMID 22939629]; KIF1B (BioGRID) [PMID 29395067]; KLK3 (IntAct/BioGRID) [PMID 26186194, 28514442, 33961781]; LSM5 (BioGRID) [PMID 22939629]; MKRN3 (IntAct/BioGRID) [PMID 32296183]; MYC (IntAct) [PMID 23804756]; NTAQ1 (IntAct/BioGRID) [PMID 32296183]; PDE4DIP (IntAct/BioGRID) [PMID 25416956]; PDXDC1 (BioGRID) [PMID 22939629]; PPARG (BioGRID) [PMID 21988832]; PPIP5K1 (BioGRID) [PMID 22939629]; PSMC1 (IntAct/BioGRID) [PMID 26496610]; RGL3 (BioGRID) [PMID 33961781]; RICTOR (BioGRID) [PMID 33961781]; RTEL1 (BioGRID) [PMID 33961781]; SLBP (IntAct/BioGRID) [PMID 23286197, 23804756, 27773672]; SMARCB1 (IntAct/BioGRID) [PMID 27229929]; SVIL (BioGRID) [PMID 20309963]; TUBGCP6 (BioGRID) [PMID 33961781]; UBQLN4 (IntAct/BioGRID) [PMID 16713569].
MIF4GD is in a complex with SLBP (IntAct) [PMID 14681455, 18927579, 23804756, 24617759, 29212286].